Organism: Macaca mulatta
Source: Gene Ontology annotations
Aspect: molecular function
Evidence codes: IEA electronic annotation

Genes annotated directly (1):
- TRPV4 (transient receptor potential cation channel subfamily V member 4): enables, IEA

Further genes annotated to more specific terms (3):
- TMEM63B (transmembrane protein 63B)
- PKD2L1 (polycystin 2 like 1, transient receptor potential cation channel)
- TMEM63C (transmembrane protein 63C)

GO term: osmosensor activity
Sensing extracellular osmolarity to initiate a change in cell activity, and spanning the membrane of the cell.
Identifier: GO:0005034
Parent terms: is a transmembrane signaling receptor activity; is a molecular sensor activity
Child terms with annotated genes: osmolarity-sensing monoatomic cation channel activity (3)
